DZIP3
Homo sapiens, miEAA, NPInter mature

microRNAs (69):
hsa-miR-188-3p hsa-miR-1244 hsa-miR-4282 hsa-miR-944 hsa-miR-93-3p hsa-miR-3115 hsa-miR-513a-3p hsa-miR-4280 hsa-miR-450b-3p hsa-miR-3184-5p hsa-miR-629-3p hsa-miR-1236-3p hsa-miR-526b-3p hsa-miR-1255b-5p hsa-miR-30a-3p hsa-miR-1914-3p hsa-miR-130b-3p hsa-miR-3156-5p hsa-miR-3150a-3p hsa-miR-4267 hsa-miR-106b-3p hsa-miR-211-5p hsa-miR-216b-5p hsa-miR-520g-3p hsa-miR-20b-3p
hsa-miR-26b-3p hsa-miR-519d-3p hsa-miR-17-3p hsa-miR-329-3p hsa-miR-1226-3p hsa-miR-1255a hsa-miR-3161 hsa-miR-302a-3p hsa-miR-1225-3p hsa-miR-623 hsa-miR-668-3p hsa-miR-26a-2-3p hsa-miR-7-1-3p hsa-miR-205-3p hsa-miR-4287 hsa-miR-1297 hsa-miR-30e-3p hsa-miR-548t-5p hsa-miR-548u hsa-miR-423-3p hsa-miR-7-2-3p hsa-miR-138-2-3p hsa-miR-519e-3p hsa-miR-448 hsa-miR-641
hsa-miR-515-3p hsa-miR-20a-3p hsa-miR-204-5p hsa-miR-3175 hsa-miR-362-3p hsa-miR-483-3p hsa-miR-499a-3p hsa-miR-106a-3p hsa-miR-576-3p hsa-miR-323a-3p hsa-miR-153-3p hsa-miR-4271 hsa-miR-30d-3p hsa-miR-32-3p hsa-miR-520h hsa-miR-298 hsa-miR-1206 hsa-miR-873-5p hsa-miR-203a-3p
